Organism: Homo sapiens
Source: Harmonizome dataset HuBMAP ASCT+B Annotations
Set type: cell type
Association: gene-cell type associations from curated genetic association studies
Measurement: association by various assays and literature curation

Genes (7):
CD247, CD3D, CD3G, CD4, CD40LG, CD8A, CD96

Gene list: Kidney_CT1_T Cell
Link: http://purl.obolibrary.org/obo/CL_0000084
